Organism: Homo sapiens
Source: miEAA, miRPathDB GO Biological process mature

microRNAs (1):
hsa-miR-296-3p

microRNA set: inner ear receptor cell stereocilium organization
